Structure: VC6
Species: Caenorhabditis elegans
Database: WormBase anatomy annotations
Description: Hermaphrodite specific ventral cord motor neuron innervates vulval muscles and ventral body muscles
Identifier: WBbt:0004611
Parent terms: is a VC neuron

Genes expressed here (21):
- unc-4 (Homeobox protein unc-4): WBPaper00060123 | enriched, WBPaper00061651
- pag-3 (Zinc finger protein GFI1 homolog pag-3): WBPaper00005229
- prkl-1 (LIM zinc-binding domain-containing protein): WBPaper00040178 | enriched, WBPaper00065841
- coq-8 (Atypical kinase coq-8, mitochondrial): WBPaper00027036
- mab-5 (Homeobox protein mab-5): WBPaper00001798; WBPaper00060123; WBPaper00062521
- M176.5 (Venom protein): enriched, WBPaper00061651; WBPaper00065841; WBPaper00066550
- gopc-1 (Golgi-associated PDZ and coiled-coil motif-containing protein): enriched, WBPaper00061651; WBPaper00065841
- lin-41 (Protein lin-41): WBPaper00061922
- unc-17 (Vesicular acetylcholine transporter unc-17): WBPaper00049020
- cdh-3 (Cadherin-3): WBPaper00002636
- lin-11 (Protein lin-11): WBPaper00029005; WBPaper00044409; WBPaper00060123 | enriched, WBPaper00061651; WBPaper00065841; WBPaper00066550
- cho-1 (High-affinity choline transporter 1): WBPaper00049020 | enriched, WBPaper00066550
- vang-1 (Vang-like protein): WBPaper00040178
- dsh-1 (DiSHevelled related): WBPaper00040178
- lin-39 (Homeobox protein lin-39): WBPaper00060123; WBPaper00062521 | enriched, WBPaper00061651; WBPaper00066550
- vab-7 (Homeobox protein vab-7): WBPaper00060123 | enriched, WBPaper00061651; WBPaper00066550
- ugt-50 (Putative UDP-glucuronosyltransferase ugt-50;UDP-glucuronosyltransferase;glucuronosyltransferase): enriched, WBPaper00061651; WBPaper00065841
- flp-6 (QQDSEVEREMM): enriched, WBPaper00061651; WBPaper00065841; WBPaper00066550
- ida-1 (Receptor-type tyrosine-protein phosphatase-like ida-1): WBPaper00013484 | enriched, WBPaper00061651
- unc-62 (Homeobox protein unc-62): WBPaper00060123 | enriched, WBPaper00061651; WBPaper00066550
- exc-7 (RRM domain-containing protein): WBPaper00058767 | enriched, WBPaper00061651; WBPaper00066550

Genes expressed here: WBPaper00060123 (16):
ceh-38, ceh-48, ceh-20, ceh-89, ceh-44, zag-1, ceh-58, ceh-74, ceh-88, nsy-7, ceh-39, ceh-30, ceh-100, ceh-41, ceh-82, ceh-21

Genes expressed here: enriched, WBPaper00061651; WBPaper00066550 (50):
ben-1 C01H6.3 C06E7.2 C14A11.5 C49G7.10 chdp-1 clhm-1 egl-18 F13E9.11 F40F8.5 F43C9.2 F44E2.10 F52A8.1 flp-2 flp-28 flp-3 flp-9 fmi-1 his-35 ilys-4 K09F6.13 lgc-58 nlp-13 nlp-6 nlp-63
nssp-24 nssp-8 pod-1 pugs-6 ret-1 rgs-2 rilp-1 sax-7 shk-1 skr-1 slo-2 snf-1 sptf-1 T02E9.5 T10B5.4 tba-1 tbb-2 tent-5 tlp-1 tpan-1 ubh-1 unc-115 unc-69 unc-76 W02C12.2

Genes expressed here: enriched, WBPaper00061651 (41):
C34F6.10, C50F4.6, cah-1, cka-2, cope-1, ctc-2, egl-30, F07H5.3, F44E5.4, F44E5.5, F44F4.15, F53C3.4, F55C10.5, gpc-2, hil-3, his-41, his-62, hrpa-1, irg-2, linc-7, M163.9, mtpn-1, npr-27, nrsn-1, nssp-19,
nurf-1, pcbd-1, pgal-1, R06C1.4, rplp-1, sbt-1, sec-62, T05D4.2, T13H5.1, tts-2, twf-2, vha-2, Y41D4A.4, Y57G11C.22, Y97E10C.1, ZC21.10

Genes expressed here: enriched, WBPaper00065841 (180):
acr-14, acr-18, acr-19, acr-20, acs-2, agr-1, AH9.4, AH9.6, asp-9, atic-1, B0207.10, C05D12.7, C05E11.3, C07H4.1, C09E7.10, C09G5.13, C23H3.9, C29H12.6, C31H5.5, C38C3.6, C50H11.13, cah-2, cah-3, cat-6, CC8.2,
CD4.1, CD4.10, CD4.8, cgr-1, clec-193, clh-2, clh-3, D1005.6, D1005.8, daf-37, ddr-2, del-1, DH11.5, dhhc-2, dmsr-4, dmsr-5, dop-1, dop-3, dop-5, dyc-1, dyrb-1, efn-4, egl-23, egl-36, exp-2,
F16C3.1, F16C3.3, F19C6.3, F25F8.1, F36H9.7, F46C5.4, F46C5.7, F53A2.1, F53F8.6, F55C12.16, F55C12.4, fax-1, feh-1, flp-18, flp-19, flp-4, frpr-11, frpr-16, gar-2, gbb-1, gcy-34, gfrl-1, glb-18, glb-22, glb-23,
glb-7, glr-1, glr-2, glr-5, gnrr-4, hex-1, hizr-1, ins-17, K06A4.2, K09E4.4, kcnl-4, lap-2, let-653, lgc-39, lgc-49, lgc-53, lgc-54, lst-4, M03F8.6, M110.8, maf-1, mca-2, mgl-2, mtcl-1, mtm-6,
nca-2, ncs-5, ncs-6, neto-1, nlp-10, nlp-11, nlp-14, nlp-15, nlp-21, nlp-57, nmr-1, nmr-2, npr-11, npr-13, npr-14, npr-42, nssp-18, nssp-25, nssp-28, nssp-33, nssp-40, nssp-58, nssp-82, odr-2, oig-1,
pept-3, plr-1, ppk-2, ptb-1, R03D7.3, R12B2.8, rhgf-2, rig-5, rpy-1, shl-1, slc-30A5, somi-1, sox-3, sprr-3, srab-24, srsy-2, sru-26, stg-1, stg-2, sto-6, T06F4.1, T15B7.1, T19C3.3, T19C4.5, T19D7.7,
T24F1.4, ten-1, trp-2, try-13, try-4, twk-23, twk-32, unc-3, unc-42, unc-49, unc-75, unc-77, W05E10.5, Y116A8A.4, Y116A8C.24, Y18H1A.15, Y18H1A.18, Y46D2A.1, Y53F4B.51, Y64G10A.2, Y67D8C.9, Y69A2AR.14, Y69H2.17, Y73B6BL.270, ZC266.1,
zfh-2, zig-8, ZK721.3, ZK757.10, zmp-6

Genes expressed here: enriched, WBPaper00065841; WBPaper00066550 (14):
- F26F12.8 (uncharacterized protein)
- gbb-2 (Gamma-aminobutyric acid type B receptor subunit 2)
- glr-4 (GLutamate Receptor family (AMPA))
- npr-35 (G-protein coupled receptors family 1 profile domain-containing protein)
- Y43F8C.11 (G_PROTEIN_RECEP_F1_2 domain-containing protein)
- add-1 (Adducin-related protein 1;Class II aldolase/adducin N-terminal domain-containing protein)
- mec-12 (Detyrosinated tubulin alpha-3 chain)
- C50C3.5 (putative calcium-binding protein C50C3.5)
- gab-1 (Gamma-aminobutyric acid receptor subunit beta)
- sol-2 (CUB domain-containing protein)
- lgc-46 (putative ligand-gated ion channel 46)
- frpr-21 (G-protein coupled receptors family 1 profile domain-containing protein)
- F47F2.1 (cAMP-dependent protein kinase, catalytic subunit-like)
- mod-1 (Serotonin-gated chloride channel mod-1)

Genes expressed here: enriched, WBPaper00066550 (253):
abts-1, acr-12, acs-1, act-2, act-4, acy-1, acy-2, alh-1, alh-12, ant-1.1, apt-9, aqp-2, arrd-15, arrd-22, arrd-6, atat-2, B0457.6, B0507.8, baz-2, C01G5.25, C02B10.3, C08D8.7, C08G5.7, C10A4.3, C11H1.7,
C14B4.2, C15H9.9, C17H12.10, C25B8.8, C39F7.1, C41A3.2, C44B11.6, C46F2.1, C50E3.6, C54D10.5, C54H2.4, cab-1, cah-4, cal-2, cam-1, cap-2, cebp-1, ced-1, cle-1, clp-4, cmk-1, cnnm-3, cpg-9, crt-1, cyn-5,
dct-1, del-8, DH11.2, dhs-17, dpsm-1, dyn-1, egl-15, egl-21, egl-4, egl-46, egl-9, elt-6, enol-1, enu-3.1, erp-44.1, F02A9.1, F02E11.7, F07A11.5, F07H5.4, F09G8.5, F10E7.9, F11D5.1, F13E6.1, F19C7.8, F21F3.6,
F22B5.4, F22F1.3, F22F7.7, F25E5.16, F28E10.1, F32B5.7, F32D8.15, F36G3.2, F37B12.1, F37C4.5, F38B6.6, F45E1.1, F46C5.2, F46H5.3, F47B8.3, F47D12.3, F54E4.3, F57B7.2, fkb-1, flp-16, ftt-2, gdi-1, gei-8, glb-19, glb-29,
glc-4, gnrr-1, gpa-6, gpb-1, gpd-2, gpd-3, gpr-158, gst-5, gyg-1, H03A11.2, H14E04.3, his-72, hlh-3, hrg-13, hsp-25, ilcr-1, ile-1, ina-1, K02F2.5, K02G10.5, K03A1.4, K05B2.2, K07C11.7, K07D4.4, K09F6.10,
K10G9.2, kcnl-2, klp-3, kpc-1, lat-1, lbp-9, ldh-1, lev-11, lfi-1, lgc-37, lgc-57, lgg-1, lin-33, lis-1, lron-10, lron-3, M01H9.3, M7.8, madd-4, mapk-15, mcp-1, mct-4, mdl-1, mec-9, mfsd-6,
mkk-4, nac-3, nanp-1, ncam-1, nep-2, nhr-1, nlp-62, nlp-9, nlp-99, npr-23, npr-6, nrx-1, nssp-1, nssp-60, nssp-70, nssp-72, oaz-1, pac-1, paf-2, par-1, pck-1, pde-4, pdi-2, pdl-1, pghm-1,
pha-1, pygl-1, R10E11.5, R160.2, R74.8, rab-10, rab-3, ras-1, rfip-1, ric-4, rig-6, sad-1, saeg-1, sgt-1, shw-1, sng-1, snt-4, snx-27, soc-2, spch-2, sro-1, ssr-2, syd-1, T01G1.2, T04A8.18,
T04C9.1, T19H5.4, T21C9.11, T28B8.4, T28D6.5, taf-3, tba-2, tes-1, tiam-1, tmyb-1, tns-1, toca-1, tpi-1, tram-1, trap-4, tsp-7, tsp-9, tspo-1, ttbk-7, twk-46, unc-1, unc-104, unc-11, unc-14, unc-18,
unc-53, unc-54, vha-19, W03G11.4, W05H12.1, xbp-1, xbx-6, Y39E4B.6, Y41D4B.24, Y43F8B.1, Y51H4A.1, Y53F4B.45, Y64G10A.7, Y9C12A.1, ZC247.1, ZC443.3, ZC449.4, zip-11, ZK1067.4, ZK1073.2, ZK1320.13, ZK154.6, ZK287.1, ZK470.2, ZK524.4,
ZK632.9, ZK813.4, zyx-1
